# MUC13

Organism: Homo sapiens
Source: Harmonizome dataset Pathway Commons Protein-Protein Interactions
Set type: interacting protein
Association: protein-protein associations from low-throughput or high-throughput protein-protein interaction data
Measurement: association by data aggregation

mucin 13, cell surface associated. Epithelial mucins, such as MUC13, are a family of secreted and cell surface glycoproteins expressed by ductal and glandular epithelial tissues (Williams et al., 2001 [PubMed 11278439]).[supplied by OMIM, Jul 2008] (NCBI Entrez Gene Database, 56667)

Genes (180):
ACTN4, ADD1, AGR2, AKT1, ANXA1, ANXA2, AP1B1, AP2A2, AP2B1, ARHGEF10L, ATAD3A, ATP1A1, ATP1B3, ATP2A3, B3GNT2, B3GNT3, B3GNT4, B3GNT5, B3GNT6, B3GNT7, B3GNT8, B3GNT9, B4GALT5, B4GALT6, BPNT1,
C1GALT1, C1GALT1C1, CAMK2G, CAND1, CAPZB, CD44, CD59, CD63, CD9, CDC42, CDCP1, CDH1, CEP170, CFTR, CLINT1, CLTA, CLTC, COBLL1, CST4, CSTA, CTNNA1, DAB2, DNM2, DSTN, DTYMK,
EHD1, EIF3M, ENO1, EPB41L1, EPCAM, EPS8, EZR, FCHO2, FLNA, FLNB, FLNC, FLOT2, GALNT1, GALNT10, GALNT11, GALNT12, GALNT13, GALNT14, GALNT15, GALNT16, GALNT17, GALNT18, GALNT2, GALNT3, GALNT4,
GALNT5, GALNT6, GALNT7, GALNT8, GALNT9, GALNTL5, GALNTL6, GCNT1, GCNT2P1, GCNT3, GCNT4, GCNT7, GET3, GNA11, GNAI2, GPA33, HCLS1, HLA-A, HSPA9, IGF2BP2, IL1RAPL1, ILF3, IQGAP1, ITGA2, ITGA3,
ITGA6, ITGAV, ITGB1, ITGB4, ITGB5, IWS1, KRAS, LAMP1, LGALS4, LPCAT2, LRRFIP2, MAPRE1, MCAM, MIF, MOGS, MS4A5, MSN, MUC2, MYL12A, MYL6, MYL6B, MYO1A, NPM1, PDCD10, PHACTR4,
PIP, PITPNB, PLCB3, PLD2, PLEC, PLEKHA6, PRKDC, PTGES2, PTTG1IP, QTGAL, RAB12, RAB14, RAB15, RAB1A, RAB5C, RAB6A, RAB7A, RAC1, RAC2, RDX, REPS1, RHOB, RRAS, RSU1, SDCBP,
SH3BGRL2, SLC1A5, SLC25A11, SLC2A1, SLC2A14, SLC2A3, SLC7A1, SNX9, SORL1, SPTAN1, SPTBN1, SRP14, ST3GAL1, ST3GAL2, ST3GAL3, ST3GAL4, ST6GAL1, ST6GALNAC2, ST6GALNAC3, ST6GALNAC4, SVIL, SYNGR2, TFRC, TMOD3, TOMM34,
TOMM70, TPM3, UBC, UBQLN2, WASHC4

Link: http://www.ncbi.nlm.nih.gov/gene/56667
